Organism: Danio rerio
Source: Gene Ontology annotations
Aspect: cellular component
Evidence codes: IBA biological aspect of ancestor; IDA direct assay; IEA electronic annotation; ISS sequence or structural similarity

Genes annotated directly (4):
- cdc73: part of, IDA PMID:21338598; IEA; IBA
- leo1: part of, IDA PMID:21338598; IEA; IBA
- paf1: part of, IDA PMID:21338598; IEA; IBA
- skic8 (SKI8 subunit of superkiller complex): part of, ISS; IBA; IEA

GO term: Cdc73/Paf1 complex
A multiprotein complex that associates with RNA polymerase II and general RNA polymerase II transcription factor complexes and may be involved in both transcriptional initiation and elongation. In Saccharomyces the complex contains Paf1p, Cdc73p, Ctr9p, Rtf1p, and Leo1p.
Identifier: GO:0016593
Synonyms: Paf1 complex; Paf1p complex
Parent terms: is a transcription elongation factor complex; part of RNA polymerase II, holoenzyme
